Panel: Fetal anomalies (part 5 of 9)
Species: Homo sapiens
Database: PanelApp Australia gene panels (green: diagnostic grade; amber: borderline; red: low evidence)
Description: The Fetal Anomalies panel is intended to be used in the prenatal setting where multidisciplinary review (e.g. clinical geneticist, maternal-fetal medicine specialist, genetic pathologist, clinical scientist, paediatric subspecialist) considers a monogenic disorder is likely based on the presenting clinical features. It can also be used to direct analysis as part of fetal molecular autopsy. Common example clinical indications include: • Multiple structural anomalies • Suspected skeletal dysplasias (IUGR of placental origin should be excluded) • Large echogenic kidneys (in the absence of ureter or bladder outlet obstruction) • Major CNS abnormalities (excluding neural tube defects) • Multiple contractures (excluding isolated bilateral talipes) • Nuchal translucency of greater than 6.5mm plus another anomaly (that can include a minor finding) • Isolated non-immune fetal hydrops (detected at or after the routine 18-20-week scan in the second or third trimesters), defined as fluid/oedema in at least two compartments (e.g. skin, pleural, pericardial or ascites). Chromosomal microarray is strongly recommended prior to genomic testing. More targeted panels such as Hydrops, Ventriculomegaly, Arhthrogryposis are also available. This panel is based on a targeted virtual gene panel for developmental disorders developed by the PAGE (Prenatal Assessment of Genomes and Exomes) group, Lord et al 2019, and subsequent refinement by Genomics England/NHS Genomic Medicine Service. It incorporates panels used in the Melbourne Genomics Perinatal Molecular Autopsy study.

Genes on the panel, continued:
- PLPBP: green, (biallelic; Epilepsy, early-onset, vitamin B6-dependent, MIM# 617290) PMID:27912044 PMID:31741821
- PIBF1: green, (biallelic; Joubert syndrome 33, MONDO:0033311; Joubert syndrome 33, OMIM:617767) PMID:26167768 PMID:30858804
- RUNX2: green, (monoallelic; Cleidocranial dysplasia MIM#119600; Cleidocranial dysplasia, forme fruste, with brachydactyly MIM#119600) PMID:20301686
- PPM1D (protein phosphatase, Mg2+/Mn2+ dependent 1D): red, (monoallelic; Jansen de Vries syndrome (MIM #617450)) PMID:28343630 PMID:31916397
- FOXP1: red, (monoallelic; Mental retardation with language impairment and with or without autistic features, MIM# 613670) PMID:33461977 PMID:26633542
- APC2: green, (biallelic; Cortical dysplasia, complex, with other brain malformations 10, MIM#618677) PMID:31585108
- COQ4: green, (biallelic; Coenzyme Q10 deficiency, primary, 7, MIM# 616276) PMID:25658047 PMID:26185144
- VRK1: green, (biallelic; Pontocerebellar hypoplasia type 1A MIM#607596) PMID:19646678 PMID:24126608
- LINGO1: amber, (biallelic; Mental retardation, autosomal recessive 64 - MIM#618103) PMID:28837161 PMID:31668702
- VAMP1: green, (biallelic; Myasthenic syndrome, congenital, 25, MIM# 618323) PMID:28600779 PMID:28168212
- EHMT1: green, (monoallelic; Kleefstra syndrome 1, MIM# 610253; MONDO:0027407) PMID:16826528 PMID:19264732
- SYNE1: green, (biallelic; Arthrogryposis multiplex congenita 3, myogenic type, OMIM:618484; Arthrogryposis multiplex congenita 3, myogenic type, MONDO:0032778) PMID:27782104 PMID:19542096
- IRX5: green, (biallelic; Hamamy syndrome, MIM# 611174) PMID:22581230 PMID:27453922
- SYN1: red, (x-linked; Epilepsy, X-linked, with variable learning disabilities and behaviour disorders, MIM#	300491; Intellectual developmental disorder, X-linked 50, MIM#	300115)
- PDE3A: green, (monoallelic; Hypertension and brachydactyly syndrome - #112410) PMID:25961942
- HOXA1: green, (biallelic; Athabaskan brainstem dysgenesis syndrome MIM#601536; Bosley-Salih-Alorainy syndrome MIM#601536) PMID:16155570 PMID:18412118
- CCDC88C: green, (biallelic; Hydrocephalus, nonsyndromic, autosomal recessive 1, MONDO:0009360; Hydrocephalus, congenital, 1, OMIM:236600) PMID:23042809 PMID:21031079
- B4GALT7: green, (biallelic; Ehlers-Danlos syndrome, spondylodysplastic type, 1, MIM# 130070) PMID:23956117 PMID:24755949
- ADA: red, (biallelic; Severe combined immunodeficiency due to ADA deficiency, MIM# 102700; MONDO:0007064)
- CFAP43: red, (both monoallelic and biallelic (but biallelic mutations cause a more severe disease form); Hydrocephalus, normal pressure, 1 236690; Spermatogenic failure 19 617592) PMID:31884020 PMID:28552195
- TRIM71: green, (monoallelic; Congenital hydrocephalus 4 (MIM#618667)) PMID:29983323 PMID:32168371
- FBN2 (fibrillin 2): green, (monoallelic; Contractural arachnodactyly, congenital OMIM:121050; congenital contractural arachnodactyly MONDO:0007363) PMID:25558065 PMID:7493032
- PTH1R: green, (both monoallelic and biallelic; Chondrodysplasia, Blomstrand type, MIM#	215045) PMID:3975110 PMID:9268097
- COG5: green, (biallelic; COG5-CDG, MONDO:0013325; Congenital disorder of glycosylation, type III, OMIM:613612) PMID:23228021 PMID:31572517
- LTBP3: green, (both monoallelic and biallelic; Dental anomalies and short stature, MIM# 601216; Geleophysic dysplasia 3, MIM# 617809) PMID:19344874 PMID:25899461
- CEP104: green, (biallelic; Joubert syndrome 25, MIM# 616781; MONDO:0014770) PMID:26477546
- LAMA3: red, (biallelic; Epidermolysis bullosa, junctional 2A, intermediate	MIM#619783; Epidermolysis bullosa, junctional 2B, severe	MIM#619784) PMID:7633458 PMID:8530087
- CHRNE: green, (both monoallelic and biallelic; Myasthenic syndrome, congenital, 4A, slow-channel, 605809; Myasthenic syndrome, congenital, 4B, fast-channel, 616324)
- ACY1: green, (biallelic; Aminoacylase 1 deficiency, MIM# 609924)
- GBE1: green, (biallelic; Fetal akinesia deformation sequence; Glycogen storage disease IV, OMIM:232500) PMID:21620786 PMID:30303820
- TUBB3: green, (monoallelic; Cortical dysplasia, complex, with other brain malformations 1, OMIM # 614039) PMID:32573066 PMID:20829227
- WWOX: green, (biallelic; Developmental and epileptic encephalopathy 28, MIM# 616211) PMID:33916893
- FOXE1: green, (biallelic; Bamforth-Lazarus syndrome, MIM# 241850; MONDO:0009437) PMID:9697705 PMID:12165566
- CITED2: green, (monoallelic; Atrial septal defect 8 - MIM#614433; Ventricular septal defect 2 - MIM#614431) PMID:11694877 PMID:16287139
- AIPL1: red, (both monoallelic and biallelic; Leber congenital amaurosis 4, 604393; Cone-rod dystrophy, 604393) PMID:10615133
- NEXMIF: red, (x-linked; Mental retardation, X-linked 98 300912) PMID:27358180
- HADHA: green, (biallelic; LCHAD deficiency, MIM# 609016)
- RBM8A: green, (biallelic; Thrombocytopaenia-absent radius syndrome, MIM# 274000)
- ACTG2: green, (monoallelic; Megacystis-microcolon-intestinal hypoperistalsis syndrome 5, MIM# 619431) PMID:31070878 PMID:25998219
- PAM16: green, (biallelic; Spondylometaphyseal dysplasia, Megarbane-Dagher-Melike type, OMIM #	613320)
- SLC33A1 (solute carrier family 33 member 1): green, (biallelic; Congenital cataracts, hearing loss, and neurodegeneration, MIM#	614482) PMID:31194315
- AASS: red, (biallelic; Hyperlysinemia (disease), MONDO:0009388; Hyperlysinemia, OMIM:238700)
- EOGT: green, (biallelic; Adams-Oliver syndrome 4, MIM#615297) PMID:23522784 PMID:31368252
- MYO5A: red, (biallelic; Griscelli syndrome, type 1 MIM#214450) PMID:32275080 PMID:22711375
- SCN2A: green, (monoallelic; Developmental and epileptic encephalopathy 11, MIM#613721) PMID:30712878 PMID:28254201
- EMG1: amber, (biallelic; Bowen-Conradi syndrome, MIM#211180) PMID:19463982 PMID:27798105
- SLC26A3: green, (biallelic; Diarrhea 1, secretory chloride, congenital, MIM#214700) PMID:31325522 PMID:31477378
- DNAJB11: green, (both monoallelic and biallelic (but biallelic mutations cause a more severe disease form); Polycystic kidney disease 6 with or without polycystic liver disease, 618061) PMID:29706351 PMID:29777155
- SKI: green, (monoallelic; Shprintzen-Goldberg syndrome, MIM#182212) PMID:15884042 PMID:23023332
- COL6A3: green, (both monoallelic and biallelic; Bethlem myopathy 1, MIM# 158810; Ullrich congenital muscular dystrophy 1, MIM# 254090)
- ROBO1: green, (monoallelic; Tetralogy of Fallot and septal defects; Congenital heart disease, MONDO:0005453) PMID:30712880 PMID:28485101
- SUMF1: green, (biallelic; Multiple sulfatase deficiency, MIM# 272200) PMID:31497481
- AIFM1: amber, (x-linked; Combined oxidative phosphorylation deficiency 6, MIM# 300816; Cowchock syndrome, MIM# 310490)
- CEP135: green, (biallelic; Microcephaly 8, primary, autosomal recessive, OMIM:614673; Microcephaly 8, primary, autosomal recessive, MONDO:0013849) PMID:30214071 PMID:22521416
- RNASEH2B (ribonuclease H2 subunit B): green, (biallelic; Aicardi-Goutieres syndrome 2, MIM# 610181) PMID:16845400 PMID:33307271
- LAMB1: green, (biallelic; Cobblestone lissencephaly without muscular or ocular involvement, MONDO:0014077; Lissencephaly 5, OMIM:615191)
- KANSL1: green, (monoallelic; Koolen-De Vries syndrome (MIM#610443)) PMID:22544363
- SMC3: green, (monoallelic; Cornelia de Lange syndrome 3, MIM# 610759)
- KCNQ1: green, (monoallelic; Long QT syndrome 1, 192500) PMID:27539165
- PPP2R3C: green, (biallelic; Gonadal dysgenesis, dysmorphic facies, retinal dystrophy, and myopathy, OMIM # 618419) PMID:30893644 PMID:34714774
- CACNA1E: green, (monoallelic; Epileptic encephalopathy, early infantile, 69, MIM#618285) PMID:30849329 PMID:30343943
- WDR4: green, (biallelic; Microcephaly, growth deficiency, seizures, and brain malformations, OMIM # 618346) PMID:28617965
- FAM111A: green, (monoallelic; Kenny-Caffey syndrome, type 2, MIM# 127000) PMID:32996714 PMID:23684011
- ALMS1: green, (biallelic; Alstrom syndrome, MIM# 203800)
- FIBP: green, (biallelic; Thauvin-Robinet-Faivre syndrome - MIM#617107) PMID:27183861 PMID:26660953
- BBS9: green, (biallelic; Bardet-Biedl syndrome 9, MIM#615986; MONDO:0014437) PMID:16380913 PMID:22353939
- RASA2: amber, (monoallelic; Noonan syndrome MONDO:0018997, RASA2-related) PMID:25049390 PMID:41854160
- SLC10A7: green, (biallelic; Short stature, amelogenesis imperfecta, and skeletal dysplasia with scoliosis, MIM# 618363) PMID:29878199 PMID:30082715
- SPEF2: red, (biallelic; Spermatogenic failure 43, MIM#618751; Primary ciliary dyskinesia-like phenotype) PMID:31151990 PMID:31278745
- DUOXA1: red, (both monoallelic and biallelic; congenital hypothyroidism, No OMIM #) PMID:31428054 PMID:29650690
- SP7: red, (biallelic; Osteogenesis imperfecta type 12, MONDO:0013460; Osteogenesis imperfecta, type XII, OMIM:613849)
- WNT7A: green, (biallelic; Fuhrmann syndrome, MIM# 228930; Ulna and fibula, absence of, with severe limb deficiency, MIM# 276820) PMID:21344627 PMID:20949531
- MED16: green, (biallelic; Guillouet-Gordon syndrome MIM#621220)
- CDK8: green, (monoallelic; Intellectual disability; dysmorphism) PMID:30905399
- SGMS2 (sphingomyelin synthase 2): red, (monoallelic; Calvarial doughnut lesions with bone fragility with or without spondylometaphyseal dysplasia - MIM#126550) PMID:34236445 PMID:32028018
- SERPINF1: red, (biallelic; Osteogenesis imperfecta, type VI, OMIM:613982; Osteogenesis imperfecta type 6, MONDO:0013515)
- NEU1 (neuraminidase 1): green, (biallelic; Sialidosis, type I, type II (MIM#256550)) PMID:11063730 PMID:11829139
- RAB3GAP1: green, (biallelic; Warburg micro syndrome 1, MIM# 600118; Martsolf syndrome 2, MIM# 619420) PMID:15696165 PMID:20512159
- IGF2: green, (monoallelic; Growth restriction, severe, with distinctive facies, MIM#616489) PMID:31544945 PMID:26154720
- ATM: red, (biallelic; Ataxia-telangiectasia, MIM# 208900)
- SLC2A1: red, (both monoallelic and biallelic; GLUT1 deficiency syndrome 1, infantile onset, severe, MIM# 606777)
- PPIL1: green, (biallelic; Pontocerebellar hypoplasia, type 14, MIM# 619301; microcephaly) PMID:33220177
- CRYBA4: green, (monoallelic; Cataract 23, MIM# 610425) PMID:16960806 PMID:16960806
- CEP41: green, (biallelic; Joubert syndrome 15, MIM# 614464) PMID:22246503
- SLC25A24: green, (monoallelic; Fontaine progeroid syndrome, MIM#612289) PMID:29100093 PMID:29100094
- MVK: green, (biallelic; Mevalonic aciduria-#610377; Hyper-IgD syndrome - #260920) PMID:27012807 PMID:16722536
- PIGO: green, (biallelic; Hyperphosphatasia with mental retardation syndrome 2, MIM# 614749, MONDO:0013882) PMID:22683086 PMID:31698102
- RPL26: green, (monoallelic; Diamond-Blackfan anaemia 11, MIM# 614900) PMID:22431104 PMID:39268718
- SIX5: red, (monoallelic; Branchiootorenal syndrome 2, MIM#610896) PMID:17357085 PMID:33624842
- GIT1: green, (biallelic; Neurodevelopmental disorder, MONDO:0700092, GIT1-related) PMID:42360756
- SLC25A1: red, (biallelic; Myasthenic syndrome, congenital, 23, presynaptic MIM#618197; Combined D-2- and L-2-hydroxyglutaric aciduria MIM#615182) PMID:26870663 PMID:31527857
- PRSS12: red, (biallelic; Intellectual disability, PRSS12 related MIM#249500) PMID:12459588 PMID:22090715
- EPHB4: green, (monoallelic; Capillary malformation-arteriovenous malformation 2 (MIM#618196), AD; Lymphatic malformation 7 (MIM#617300), AD) PMID:27400125 PMID:28687708
- ODAD1: green, (biallelic; Ciliary dyskinesia, primary, 20, MIM# 615067) PMID:23261303 PMID:23261302
- PDCD10: green, (monoallelic; Cerebral cavernous malformations 3 MIM#603285)
- INTS1: green, (biallelic; Neurodevelopmental disorder with cataracts, poor growth, and dysmorphic facies - MIM#618571) PMID:28542170 PMID:30622326
- RPS7: green, (monoallelic; Diamond-Blackfan anemia 8, MONDO:0012939; Diamond-Blackfan anemia 8, OMIM:612563) PMID:19061985 PMID:23718193
- TCIRG1: green, (biallelic; Osteopetrosis, infantile malignant 259700)
- CANT1: green, (biallelic; Desbuquois dysplasia 1, MIM# 251450)
- LMNB1: green, (monoallelic; Microcephaly 26, primary, autosomal dominant - MIM#619179) PMID:32910914
- CNTN1: amber, (biallelic; Myopathy, congenital, Compton-North, OMIM:612540) PMID:32779773 PMID:19026398
- APTX: red, (biallelic; Ataxia, early-onset, with oculomotor apraxia and hypoalbuminaemia, MIM#208920)
- STAC3: green, (biallelic; Bailey-Bloch congenital myopathy, MONDO:0009722; Myopathy, congenital, Baily-Bloch, OMIM:255995) PMID:23736855 PMID:30168660
- ITPR1: red, (both monoallelic and biallelic; Spinocerebellar ataxia 15 MIM#606658; Spinocerebellar ataxia 29, congenital nonprogressive MIM#117360) PMID:27108797 PMID:31340402
- FOXG1: green, (monoallelic; Rett Syndrome, congenital variant OMIM:613454; Rett syndrome, congenital variant MONDO:0013270) PMID:21441262 PMID:19564653
- RPL5: green, (monoallelic; Diamond-Blackfan anaemia 6, MIM# 612561; MONDO:0012937) PMID:19061985
- SETD5: green, (monoallelic; Intellectual disability, autosomal dominant 23 (MIM # 615761)) PMID:29484850
- MMACHC: green, (biallelic; Methylmalonic aciduria and homocystinuria, cblC type, (MIM#277400)) PMID:20631720 PMID:16311595
- PLCB4: green, (both monoallelic and biallelic; Auriculocondylar syndrome 2A, MIM# 614669; Auriculocondylar syndrome 2B, MIM# 620458) PMID:22560091 PMID:23315542
- ST3GAL5: red, (biallelic; Salt and pepper developmental regression syndrome; OMIM #609056) PMID:23436467 PMID:22990144
- ADAMTS10: green, (biallelic; Weill-Marchesani syndrome 1, recessive, MIM#277600) PMID:18567016
- GATAD2B: amber, (monoallelic; GAND syndrome, MIM# 615074) PMID:31949314
- KISS1R: red, (biallelic; Hypogonadotropic hypogonadism 8 with or without anosmia 614837) PMID:17164310 PMID:31073722
- CHRNA3: green, (biallelic; Bladder dysfunction, autonomic, with impaired pupillary reflex and secondary CAKUT, MIM# 191800) PMID:31708116
- RSPH3: red, (biallelic; Ciliary dyskinesia, primary, 32 (MIM#616481)) PMID:30166424 PMID:26073779
- NMNAT2: amber, (biallelic; Hydrops fetalis and multiple fetal anomalies; polyneuropathy) PMID:31132363 PMID:23082226
- WNT1 (Wnt family member 1): green, (biallelic; Osteogenesis imperfecta, type XV, OMIM:615220) PMID:26671912 PMID:23499309
- SMAD2: green, (monoallelic; Loeys-Dietz syndrome 6, MIM# 619656; Congenital heart defects, multiple types, 8, with or without heterotaxy, MIM# 619657) PMID:29967133 PMID:30157302
- TTC8: green, (biallelic; Bardet-Biedl syndrome 8, MIM# 615985) PMID:14520415 PMID:19797195
- MAPKAPK5: green, (biallelic; Neurocardiofaciodigital syndrome, MIM# 619869) PMID:33442026
- IFT56: green, (biallelic; Biliary, renal, neurologic, and skeletal syndrome, MIM# 619534) PMID:34177428 PMID:32617964
- BCL11A: green, (monoallelic; Dias-Logan syndrome, MIM# 617101) PMID:27453576 PMID:32903878
- CYP4F22: red, (biallelic; Ichthyosis, congenital, autosomal recessive 5, MIM# 604777)
- CRYBB1: green, (both monoallelic and biallelic; Cataract 17, multiple types, MIM# 611544) PMID:12360425 PMID:16110300
- CYP1B1: green, (both monoallelic and biallelic; Anterior segment dysgenesis 6, multiple subtypes, MIM# 617315; Glaucoma 3A, primary open angle, congenital, juvenile, or adult onset, MIM# 231300) PMID:32499604 PMID:32224865
- MAP2K2: green, (monoallelic; Cardiofaciocutaneous syndrome 4, MIM# 615280) PMID:20358587 PMID:16439621
- THRA: green, (monoallelic; Hypothyroidism, congenital, nongoitrous, 6, MIM# 614450) PMID:22168587 PMID:22494134
- FSD1L: green, (biallelic; Neurodevelopmental disorder with seizures, spastic tetraparesis, and vision impairment, MIM# 621643) PMID:41720098
- MATN3: green, (biallelic; Spondyloepimetaphyseal dysplasia, Borochowitz-Cormier-Daire type, MIM# 608728) PMID:31724101 PMID:32025536
- CEP57: green, (biallelic; Mosaic variegated aneuploidy syndrome 2, #MIM 614114) PMID:24259107 PMID:21552266
- ATP9A (ATPase phospholipid transporting 9A): amber, (biallelic; Neurodevelopmental disorder with poor growth and behavioural abnormalities, MIM# 620242) PMID:34764295 PMID:34379057
- BMPR2: red, (monoallelic; Persistent pulmonary hypertension of the neonate; Pulmonary hypertension, familial primary, 1, with or without HHT - MIM#178600) PMID:31382961
- KCNJ1: green, (biallelic; Bartter syndrome, type 2, MIM#241200)
- PEX13: green, (biallelic; Peroxisome biogenesis disorder 11A (Zellweger), MIM# 614883) PMID:21031596 PMID:19449432
- CHD7: green, (monoallelic; CHARGE syndrome, MIM# 214800) PMID:17576576 PMID:24185968
- CFAP418: amber, (biallelic; Bardet-Biedl syndrome 21, MIM#617406) PMID:26854863 PMID:27008867
- HOXD13: green, (monoallelic; Brachydactyly, type D MIM#113200; Brachydactyly, type E MIM#113300)
- PTH (parathyroid hormone): red, (biallelic; Hypoparathyroidism, familial isolated 1, MIM#	146200)
- PPFIBP1: green, (biallelic; Neurodevelopmental disorder with seizures, microcephaly, and brain abnormalities - MIM#620024)
- ODAD3: green, (biallelic; Primary ciliary dyskinesia 30, MONDO:0014465; Ciliary dyskinesia, primary, 30, OMIM:616037) PMID:25192045 PMID:25224326
- BBS5: green, (biallelic; Bardet-Biedl syndrome 5, MIM#615983; MONDO:0014434) PMID:19252258 PMID:15137946
- ANOS1: green, (x-linked; Hypogonadotropic hypogonadism 1 with or without anosmia (Kallmann syndrome 1), MIM# 308700) PMID:1594017 PMID:8504298
- ZFPM2: green, (monoallelic; Diaphragmatic hernia 3 - MIM#610187; Tetralogy of Fallot	- MIM# 187500) PMID:16103912 PMID:17568391
- GALK1: green, (biallelic; Galactokinase deficiency with cataracts MIM#230200) PMID:27604308 PMID:5129682
- PHF21A: green, (monoallelic; Intellectual developmental disorder with behavioral abnormalities and craniofacial dysmorphism with or without seizures, MIIM# 618725) PMID:31649809 PMID:30487643
- SC5D: green, (biallelic; Lathosterolosis, MIM#607330) PMID:12189593 PMID:17853487
- GRIP1: green, (biallelic; Fraser syndrome 3 MIM#617667) PMID:22510445 PMID:27859469
- CREBBP: green, (monoallelic; Rubinstein-Taybi syndrome 1, MIM# 180849; Menke-Hennekam syndrome 1, MIM# 618332) PMID:10699051 PMID:17855048
- TRAF7: green, (monoallelic; Cardiac, facial, and digital anomalies with developmental delay, MIM# 618164) PMID:29961569 PMID:32376980
- MKS1 (MKS transition zone complex subunit 1): green, (biallelic; Joubert syndrome 28, MIM# 617121; MONDO:0014928) PMID:17377820 PMID:24886560
- FOSL2: green, (monoallelic; Aplasia cutis-enamel dysplasia syndrome, MIM# 620789) PMID:36197437
- GLE1: green, (biallelic; Lethal congenital contracture syndrome 1, MIM# 253310) PMID:18204449 PMID:22357925
- BRWD3: amber, (x-linked; Intellectual developmental disorder, X-linked 93, MIM# 300659) PMID:30628072 PMID:24462886
- ACOX1: green, (biallelic; Peroxisomal acyl-CoA oxidase deficiency, MIM# 264470)
- GATA5: amber, (both monoallelic and biallelic; Congenital heart defects, multiple types, 5 - MIM#617912) PMID:28180938 PMID:27066509
- CRADD: green, (biallelic; Mental retardation, autosomal recessive 34, with variant lissencephaly, MIM# 614499) PMID:27773430
- PLOD1: green, (biallelic; Ehlers-Danlos syndrome, kyphoscoliotic type, 1, OMIM #225400) PMID:15666309 PMID:20301635
- TEK: red, (monoallelic; Glaucoma 3, primary congenital, E (MIM#617272); Venous malformations, multiple cutaneous and mucosal (MIM#600195)) PMID:19888299
- OBSL1: green, (biallelic; 3-M syndrome 2 (MIM#612921)) PMID:21737058 PMID:19481195
- MECP2: red, (x-linked; Rett syndrome, MIM# 312750; Encephalopathy, neonatal severe 300673) PMID:30712880
- LAMA5: red, (both monoallelic and biallelic; bent bone dysplasia; nephrotic syndrome) PMID:33242826 PMID:29534211
- NDUFS1: red, (biallelic; Mitochondrial complex I deficiency, nuclear type 5, MIM# 618226) PMID:20382551
- PAX3: green, (monoallelic; Craniofacial-deafness-hand syndrome, MIM#122880; Waardenburg syndrome, type 1, MIM#193500)
- IGSF1: red, (x-linked; Hypothyroidism, central, and testicular enlargement MIM#300888) PMID:26840047
- PLXND1: green, (biallelic; Congenital heart defects, multiple types, 9, MIM# 620294) PMID:35396997
- UFC1: red, (biallelic; Neurodevelopmental disorder with spasticity and poor growth (MIM#618076)) PMID:29868776 PMID:30552426
- ALOXE3: red, (biallelic; Ichthyosis, congenital, autosomal recessive 3, MIM#606545) PMID:16116617 PMID:31046801
- EXTL3: green, (biallelic; Immunoskeletal dysplasia with neurodevelopmental abnormalities, MIM# 617425) PMID:28132690 PMID:28148688
- TMEM216: green, (biallelic; Joubert syndrome 2, MIM# 608091; Meckel syndrome 2, OMIM:603194) PMID:20512146 PMID:20036350
- COL9A3 (collagen type IX alpha 3 chain): green, (both monoallelic and biallelic; Epiphyseal dysplasia, multiple, 3, with or without myopathy - MIM#600969; Stickler syndrome) PMID:33570243 PMID:31090205
- FMN2: red, (biallelic; Intellectual developmental disorder, autosomal recessive 47, MIM#616193) PMID:25480035 PMID:32162566
- RSPH9: red, (biallelic; Ciliary dyskinesia, primary, MIM# 612650) PMID:19200523
- PEX5: green, (biallelic; Peroxisome biogenesis disorder 2A (Zellweger), MIM# 214110) PMID:21031596
- TACO1: red, (biallelic; Mitochondrial complex IV deficiency, OMIM #220110) PMID:19503089 PMID:20727754
- IFT122: green, (biallelic; Cranioectodermal dysplasia 1, MIM# 218330; Beemer-Langer syndrome) PMID:20493458 PMID:23826986
- ARL13B: green, (biallelic; Joubert syndrome 8, 612291) PMID:25138100 PMID:18674751
- PPP2R5C (protein phosphatase 2 regulatory subunit B'gamma): amber, (monoallelic; Houge-Janssens syndrome 4, MIM# 621185) PMID:25972378
- UROC1: red, (biallelic; Urocanase deficiency, MIM#276880) PMID:19304569 PMID:30619714
- DUSP6: red, (monoallelic; Hypogonadotropic hypogonadism 19 with or without anosmia 615269) PMID:23643382 PMID:32389901
- NOTCH2: green, (monoallelic; Alagille syndrome 2 (MIM#610205); Hajdu-Cheney syndrome (MIM#102500)) PMID:16773578 PMID:21378985
- ATP8B1: red, (biallelic; Cholestasis, progressive familial intrahepatic 1, MIM# 211600)
- FOXL2: red, (monoallelic; Blepharophimosis, epicanthus inversus, and ptosis, type 1 with premature ovarian insufficiency (POI) and type II without POI (MIM# 110100)) PMID:31077882 PMID:18642388
- TRAPPC14 (trafficking protein particle complex subunit 14): amber, (biallelic; Microcephaly 25, primary, autosomal recessive, MIM# 618351) PMID:30715179
- CIBAR1: green, (biallelic; Polydactyly, postaxial, type A9 - MIM#618219) PMID:30395363 PMID:38853702
- KATNB1: green, (biallelic; Lissencephaly 6, with microcephaly, OMIM:616212, MONDO:0014534) PMID:25521379 PMID:26640080
- AIRE: red, (biallelic; Autoimmune polyendocrinopathy syndrome , type I, with or without reversible metaphyseal dysplasia, MIM# 240300)
- NSDHL: green, (x-linked; CK syndrome , MIM#300831) PMID:19377476 PMID:19842190
- BRWD1: red, (biallelic; Situs inversus; Ciliary dyskinesia, primary, 51, MIM# 620438) PMID:33389130
- TIMM8A: red, (x-linked; Mohr-Tranebjaerg syndrome, MIM# 304700)
- AR: green, (x-linked; Androgen insensitivity, MIM# 300068; Androgen insensitivity syndrome, MONDO:0019154)
- NUDCD2: amber, (biallelic; Multiple congenital anomalies (MONDO:0019042), NUDCD2-related) PMID:37272762
- B9D1: green, (biallelic; Ciliopathy, MONDO:0005308, B9D1-related) PMID:32622957 PMID:24886560
- ATP7A: green, (x-linked; Menkes disease, MIM# 309400) PMID:23035047
- DCAF15 (DDB1 and CUL4 associated factor 15): amber, (biallelic; Cornelia de Lange syndrome, MONDO:0016033, DCAF15-related)
- DMPK: green, (monoallelic; Myotonic dystrophy 1, MIM#160900)
- GNPTAB: green, (biallelic; GNPTAB-mucolipidosis MONDO:0100122; Mucolipidosis II alpha/beta, MIM# 252500) PMID:20301728
- MYBPC1: green, (both monoallelic and biallelic; Arthrogryposis, distal, type 1B 614335; Lethal congenital contracture syndrome 4, MIM# 614915) PMID:20045868 PMID:22610851
- GMPPA: red, (biallelic; Alacrima, achalasia, and impaired intellectual development syndrome (MIM# 615510)) PMID:24035193 PMID:28574218
- PIGH: green, (biallelic; Glycosylphosphatidylinositol biosynthesis defect 17, MIM# 618010) PMID:29573052 PMID:33156547
- DDR2: green, (biallelic; Spondyloepimetaphyseal dysplasia-short limb-abnormal calcification syndrome, MONDO:0010077)
- CTSK: green, (biallelic; Pycnodysostosis, MIM# 265800)
- ARG1: red, (biallelic; Argininaemia, MIM# 207800)
- MCIDAS (multiciliate differentiation and DNA synthesis associated cell cycle protein): green, (biallelic; Hydrocephalus; Arachnoid cyst) PMID:32802948 PMID:25048963
- ADAMTS17: green, (biallelic; Weill-Marchesani 4 syndrome, recessive, MIM# 613195) PMID:19836009 PMID:22486325
- KDM1A: green, (monoallelic; Cleft palate, psychomotor retardation, and distinctive facial features 616728) PMID:26656649 PMID:24838796
- SRCAP: green, (monoallelic; Floating-Harbor syndrome, MIM# 136140) PMID:33909990
- RPS23: amber, (monoallelic; Brachycephaly, trichomegaly, and developmental delay, MIM# 617412) PMID:28257692
- MAP1B: green, (monoallelic; Polymicrogyria; Periventricular nodular heterotopia 9, MIM# 618918) PMID:31317654 PMID:33772511
- ZNF335: green, (biallelic; Microcephaly 10, primary, autosomal recessive (MIM#615095)) PMID:23178126 PMID:27540107
- MSX1: green, (monoallelic; Orofacial cleft 5 (MIM#608874)) PMID:10742093 PMID:12807959
- KCNC3: red, (monoallelic; Spinocerebellar ataxia 13, MIM#605259)
- WNT9B (Wnt family member 9B): amber, (biallelic; Renal agenesis/hypoplasia/dysplasia, no OMIM #) PMID:34145744
- RAD51C: green, (biallelic; Fanconi anemia, complementation group O, MIM# 613390) PMID:29278735 PMID:20400963
- CDH3: green, (biallelic; Ectodermal dysplasia, ectrodactyly, and macular dystrophy, MIM# 225280) PMID:15805154 PMID:22140374
- SHROOM3: amber, (biallelic; Anencephaly; cleft lip and palate) PMID:32621286
- FRMD4A: amber, (biallelic; Intellectual disability; microcephaly) PMID:30266093 PMID:25388005
- HACE1: amber, (biallelic; Spastic paraplegia and psychomotor retardation with or without seizures, 616756; MONDO:0014764) PMID:26424145 PMID:26437029
- CSTB: red, (biallelic; Epilepsy, progressive myoclonic 1A (Unverricht and Lundborg), MIM# 254800) PMID:9012407 PMID:9054946
- IYD: red, (biallelic; Thyroid dyshormonogenesis 4 - MIM#274800) PMID:18434651 PMID:18765512
- RET: green, (monoallelic; Central hypoventilation syndrome, congenital, MIM#209880; Multiple endocrine neoplasia IIA, MIM#171400)
- CNKSR2: red, (x-linked; Intellectual developmental disorder, X-linked, syndromic, Houge type, MIM# 301008) PMID:34266427
- FKTN: green, (biallelic; Muscular dystrophy-dystroglycanopathy (congenital with brain and eye anomalies), type A, 4 253800) PMID:18177472 PMID:17878207
- LAMB3: red, (biallelic; Epidermolysis bullosa, junctional 226650; Epidermolysis bullosa, junctional 226700) PMID:11023379 PMID:7706760
- TBX5: green, (monoallelic; Holt-Oram syndrome, MIM# 142900) PMID:10077612 PMID:31373354
- CYP19A1: red, (both monoallelic and biallelic; Aromatase deficiency (MIM#613546), AR; Aromatase excess syndrome (MIM#139300), AD) PMID:17164303 PMID:25264451
- KBTBD13: red, (monoallelic; Nemaline myopathy 6, autosomal dominant (MIM#609273)) PMID:11731279 PMID:21104864
- DCDC2: green, (biallelic; Nephronophthisis 19, MIM# 616217) PMID:27469900 PMID:25557784
- GRHL3: green, (monoallelic; Van der Woude syndrome 2 MIM#606713) PMID:24360809 PMID:29500247
- CRYBA1: green, (monoallelic; Cataract 10, multiple types, MIM# 600881) PMID:9788845 PMID:14598164
- SOX6: green, (monoallelic; Tolchin-Le Caignec syndrome, MONDO:0033544; Tolchin-Le Caignec syndrome, OMIM:618971) PMID:32442410
- POLR1D (RNA polymerase I and III subunit D): green, (both monoallelic and biallelic; Treacher Collins syndrome 2, MIM# 613717) PMID:21131976 PMID:24603435
- MAP4K4: green, (monoallelic; RASopathy, MONDO:0021060, MAP4K4-related) PMID:37126546
- DYRK1A (dual specificity tyrosine phosphorylation regulated kinase 1A): green, (monoallelic; Mental retardation, autosomal dominant 7, MIM# 614104) PMID:25707398
- TGDS (TDP-glucose 4,6-dehydratase): green, (biallelic; Catel-Manzke syndrome, MIM# 616145) PMID:25480037
- TK1: amber, (monoallelic; Thoracolaryngopelvic dysplasia, MONDO:0008551)
- ALS2: red, (biallelic; Spastic paralysis, infantile onset ascending, MIM#607225)
- ZDHHC9: amber, (x-linked; Mental retardation, X-linked syndromic, Raymond type, MIM# 300799)
- RNF125: green, (monoallelic; Tenorio syndrome - MIM# 616260) PMID:25196541
- TBX22 (T-box transcription factor 22): green, (x-linked; Cleft palate with ankyloglossia, MIM# 303400; Abruzzo-Erickson syndrome, MIM# 302905) PMID:11559848 PMID:12374769
- SLIT1: red, (monoallelic; Familial bicuspid aortic valve, MONDO:0007194) PMID:36855159
- PMM2: green, (biallelic; Congenital disorder of glycosylation, type Ia , MIM#212065) PMID:21541725
- AK2: red, (biallelic; Reticular dysgenesis, MIM# 267500; MONDO:0009973) PMID:19043416 PMID:19043417
- WDR26: amber, (monoallelic; Skraban-Deardorff syndrome, MIM#617616; Intellectual Disability, Seizures, Abnormal Gait, and Distinctive Facial Features) PMID:28686853 PMID:33506510
- ZIC1 (Zic family zinc finger 1): green, (monoallelic; Structural brain anomalies with impaired intellectual development and craniosynostosis; OMIM#618736)
- MAB21L2 (mab-21 like 2): green, (both monoallelic and biallelic; Microphthalmia/coloboma and skeletal dysplasia syndrome, MIM# 615877) PMID:24906020 PMID:25719200
- COQ9: green, (biallelic; Coenzyme Q10 deficiency, primary, 5, MIM#614654) PMID:30712880 PMID:19375058
- KAT6B (lysine acetyltransferase 6B): green, (monoallelic; SBBYSS syndrome MIM#603736; Genitopatellar syndrome MIM#606170) PMID:22715153
- KIF22: green, (both monoallelic and biallelic; Spondyloepimetaphyseal dysplasia with joint laxity, type 2 MIM#603546) PMID:38477767 PMID:25256152
- MPLKIP: green, (biallelic; Trichothiodystrophy 4, nonphotosensitive, MIM# 234050; MONDO:0021013) PMID:15645389 PMID:16977596
- HSF4: amber, (monoallelic; Cataract 5, multiple types MIM#116800)
- TNNI1: amber, (monoallelic; Arthrogryposis MONDO:0008779, TNNI1-related) PMID:34934811
- NECTIN1: green, (biallelic; Orofacial cleft 7, OMIM:225060; Cleft lip/palate-ectodermal dysplasia syndrome, OMIM:225060) PMID:25913853 PMID:10932188
- ARSL: green, (x-linked; Chondrodysplasia punctata, X-linked recessive, MIM# 302950)
- MIR17HG: amber, (monoallelic; Feingold syndrome 2, MIM #614326) PMID:25391829 PMID:21892160
- CASP2: green, (biallelic; Intellectual developmental disorder, autosomal recessive 80, with variant lissencephaly, MIM# 620653) PMID:37880421
